Organism: Rattus norvegicus
Source: miEAA, miRWalk GO mature

microRNAs (1):
rno-miR-132-3p

microRNA set: GO0016573 histone acetylation
